divalent inorganic cation transmembrane transporter activity (GO:0072509)
Drosophila melanogaster, FlyEnrichr library GO Molecular Function 2018

Set type: genes annotated to a Gene Ontology molecular function

Genes (17):
- Trpm (Transient receptor potential cation channel, subfamily M)
- Zip89B (Zinc/iron regulated transporter-related protein 89B)
- Zip99C (Zinc/iron regulated transporter-related protein 99C)
- ZnT77C (Zinc transporter 77C)
- ZnT86D (Zinc transporter 86D)
- Catsup (Catecholamines up)
- Zip71B (Zinc/iron regulated transporter-related protein 71B)
- Zip88E (Zinc/iron regulated transporter-related protein 88E)
- Prestin (prestin)
- ZnT41F (Zinc transporter 41F)
- ZnT63C (Zinc transporter 63C)
- MME1 (Mitochondrial Magnesium Exporter 1)
- ZnT35C (Zinc transporter 35C)
- Zip42C
- foi (fear-of-intimacy)
- Zip48C (Zinc/iron regulated transporter-related protein 48C)
- ZnT33D (Zinc transporter 33D)
